Set: A427
Species: Homo sapiens
Database: Harmonizome dataset DepMap CRISPR Gene Dependency
Link: https://depmap.org/portal/cell_line/ACH-000757
Set type: cell line
Association: gene-cell line associations by sensitivity of cell line to gene knockdown
Measurement: relative cell proliferation

Genes (541):
SLAMF7, SLC12A8, FAM81B, SH2D3C, BICD1, SC5D, PLSCR2, B4GALNT2, MMP11, SULF1, RGS8, RHOBTB1, DVL3, IFT57, KRT71, TMT1B, LRRC55, TNFRSF19, SLC6A20, LSS, CSTA, SLC24A1, GRIN3A, CSPG5, USP51,
CLDND1, EBP, DNASE1L3, PREX2, CRTAC1, TMEM177, VCAM1, KCNT2, MTX3, PTGFRN, FABP1, USP33, PLCXD2, DNALI1, S100A4, NMNAT2, LPCAT4, KLC4, PLXNA1, SBSPON, SQLE, STX1B, TMOD4, ANKS4B, CEMIP,
GNB4, NPAS4, GJD2, POU6F1, ANP32D, MSRB3, EFHC1, PCED1B, HORMAD1, TAGLN3, CLDN11, KY, HPX, PLCE1, FOXN4, LYPD6, ITGA7, ENC1, FRMPD1, APOBEC3G, RLN3, MOSMO, ITLN2, CA7, TMEM252,
DPP9, ZNF93, HARBI1, ITIH4, PPP2R5B, TNN, KRT85, LRP5, KLF6, NIT1, C9orf43, SP100, F11R, CNGB3, CYP4X1, OR2AE1, CD6, TRIM55, MIGA2, CCDC180, NSMAF, KASH5, TAMALIN, SERPINA7, PLA2G4D,
NAT8, AHNAK, PHAF1, PIAS3, OIT3, EPB42, ECHS1, NRP2, STOML1, TBX19, COLGALT2, CFAP100, TRIP10, PGM5, ROR2, RIOX2, C1orf226, NECTIN2, ANGPTL1, CDH23, CALCOCO2, RXRG, TNFRSF1B, RNF185, TUBA8,
PEX5L, CIART, IQCN, MINDY1, DNAJC14, CTSF, GLDN, SLC36A2, CD1D, ELOA2, OS9, DDI1, PPP1R3E, HTR3C, SCGB1D2, MC5R, MMP19, BBS1, ADCY2, NCKAP5, GDF2, IGSF11, ZNF326, COQ10A, OR5K3,
GLI1, CPNE3, PLTP, LAPTM4B, TF, DMGDH, BATF2, WFDC3, RBM5, RDH5, ZP2, RASL11B, SP9, CCR3, TAGLN, DEPDC1, SHC4, TBX4, C3AR1, BRINP2, UBE2J2, GUCY1A1, PROZ, NAALADL1, ISOC1,
AFF3, SMAGP, TACC1, PTCH2, CAPG, RBP3, TUBA1A, ZMYND10, MTMR11, LEPR, CHCHD10, FDFT1, ZNF22, C1orf54, NRAP, GPR68, ASF1B, ACTBL2, RNF103, SPATA31G1, SCN8A, HOXC10, KIAA1328, DCD, SV2C,
PCNP, PIN4, BPIFB3, KRT5, SHISAL2A, IL10RB, PPIP5K2, PLCD1, ZBTB3, MAD1L1, OTP, BNIPL, MS4A4A, ITGA4, SAPCD1, FCRLB, TMEM69, ATP10A, GRAMD1A, APOL5, SLC7A3, CABP4, FRMPD2, GPD1, TMEM53,
IFIT3, RASSF4, ZKSCAN1, BMERB1, RDH10, OLFM3, ABCA1, APOBEC1, PRDM14, ELMOD3, NR1I3, CELF3, ALOXE3, KRT80, HOXC5, ZNF19, DCDC2B, SPNS3, HOMER3, CSAD, FERMT3, DNAJC5B, AQP6, HAPLN4, IGSF9,
POLE4, UBA7, IL22, KIF5A, CYP27B1, PLAAT5, ST3GAL6, DIP2B, LINGO1, CBX6, SELENON, EDN2, STAT2, SV2A, BCKDK, CEACAM7, TRPA1, SCGB2A1, MDGA2, RFX5, KLF9, PKN3, RFPL3, CHST4, THSD1,
GDPD4, PCDHB5, C10orf105, NTF3, PLEKHF1, MYO7A, PSRC1, NPHS1, TNNC2, KLF15, HSD17B3, ARL10, ESYT3, BDNF, EHD3, S100A12, GJA5, KNCN, PSPC1, DEDD, CYP2F1, ABCC8, SELENBP1, PYGM, USP34,
TTC22, ADAMTS3, RSPH3, CYP1A2, TFF1, BRINP3, HIVEP2, PPM1H, TBC1D10C, CYP2E1, CDH5, TNS2, HPSE, ADISSP, OR1Q1, ANXA7, UNC13A, MMP17, SUV39H1, FGD5, CPNE5, CFAP91, MATN3, RABL2A, BEND7,
INVS, CYP27A1, BMF, SMAD6, CTNNB1, ELOVL6, GCNA, GRIN2B, SPPL2C, FRRS1L, KCNA4, PCDHGC4, RHOJ, LAMC2, ADAT1, C7orf33, NEGR1, RASD2, CCNJL, CCNT1, C2, SPZ1, PCSK9, BEND5, PITPNB,
RNF6, SPATA13, STRA6, OR6C68, CLDN5, KRT75, MADD, CLSTN2, DERL3, RASL12, ERCC8, SGSM1, GNB3, ZFP69B, TNFAIP8, RHO, GBP4, SULT2A1, CEACAM21, TARBP2, SMYD1, CFI, MGAT5, OR1A2, ACAD11,
CSKMT, KIF21B, MSX1, C12orf56, PIRT, RPE65, OCA2, CRYBA4, GRSF1, ACTL7A, DIS3L, TEKT2, PSTPIP2, C1RL, MS4A15, BLTP3A, DYNC2I1, GLCE, LUZP2, TEX2, SLC25A28, CEBPE, ZNF491, CYP2S1, SLC16A9,
ATG4C, OPN5, FSIP2, LACRT, SPNS1, ACTR1B, BIN1, PRDX2, PCDHGB2, CCDC88B, DYM, SLCO5A1, MXD1, RTN3, MS4A10, CARF, PHF19, WNT3, MIP, CANT1, FBN1, AICDA, MYG1, LIMK2, CDC42BPG,
ZNF536, CABLES1, CCN5, HNRNPUL2, PLPP7, MYBPH, COLEC12, DOC2A, TOMM70, BLCAP, ZNF425, FASTKD3, PARVB, LAMC3, STK40, CDCP2, INAVA, ADA2, HPS1, DUSP19, OR52N5, CA13, KIFAP3, MMP7, ADGRV1,
PARP9, CCDC24, PPP1R21, LONRF2, ALDH1L1, FIMP1, MASP1, BCAS3, CRYGD, ZBTB38, HPCA, DDC, C1QTNF1, LRRC25, PHC2, NAIF1, JUNB, GLS2, PON2, FAM117A, SHISAL2B, C6orf89, DNAH10, RNF114, CTSK,
ADGRE5, ILDR2, XRRA1, STARD4, ARMCX5, DUSP18, SEMA4G, SYP, CPA2, AQP1, CBX5, SLC26A7, KCNB2, ST3GAL2, MGLL, COL9A2, RPRD2, NES, POLE3, CLEC4E, CXCL16, ZBTB47, LETM2, RDH8, ADRM1,
PCDH19, CTLA4, FBXO40, PPP3R2, TSSK4, ADAM9, ACSM4, ENSA, CD33, PLA2G4E, S100A1, ZBTB7C, SPATA31A7, REG3G, EHHADH, CLRN3, CORO2B, TYRO3, ARSB, NARF, SAXO4, MIF, OR2S2, SH3PXD2A, COL11A1,
RASGRF2, STARD8, HCN3, CTBS, ST6GAL2, PBX2, LBHD1, NIPAL1, PYGO2, PCDHB8, ANKRD35, AGAP2, TMEM95, AFG1L, CLEC4F, AAAS
